microRNA set: C19orf73
Species: Homo sapiens
Database: miEAA, miRTarBase mature

microRNAs (1):
hsa-miR-335-5p
